# negative regulation of platelet aggregation

Organism: Sus scrofa
Source: Gene Ontology annotations
Aspect: biological process
Evidence codes: IBA biological aspect of ancestor; IEA electronic annotation; ISS sequence or structural similarity

Any process that decreases the rate, frequency or extent of platelet aggregation. Platelet aggregation is the adhesion of one platelet to one or more other platelets via adhesion molecules.

Genes annotated directly (2):
- C1QTNF1 (C1q and TNF related 1): involved in, IBA; IEA
- CD9 (CD9 molecule): involved in, ISS

Genes annotated directly: involved in, IEA (5):
- ALOX12 (arachidonate 12-lipoxygenase, 12S type)
- SERPINE2 (serpin family E member 2)
- SH2B3 (SH2B adaptor protein 3)
- TMX1 (thioredoxin related transmembrane protein 1)
- ADAMTS18 (ADAM metallopeptidase with thrombospondin type 1 motif 18)

Identifier: GO:0090331
Parent terms: is a negative regulation of platelet activation; is a negative regulation of homotypic cell-cell adhesion; is a regulation of platelet aggregation
Regulates: negatively regulates platelet aggregation
